Human rhinovirus A46 1D (VP1)
Homo sapiens, Enrichr library Virus-Host PPI P-HIPSTer 2020

Set type: human proteins that interact, or are predicted to interact, with a virus or viral protein
Resource: http://phipster.org/

Genes (22):
- CSNK2A1 (casein kinase 2 alpha 1)
- EP300 (EP300 lysine acetyltransferase)
- ICAM1 (intercellular adhesion molecule 1)
- PFAS (phosphoribosylformylglycinamidine synthase)
- APP (amyloid beta precursor protein)
- VCAM1 (vascular cell adhesion molecule 1)
- VARS1 (valyl-tRNA synthetase 1)
- STAT3 (signal transducer and activator of transcription 3)
- CD55 (CD55 molecule (Cromer blood group))
- LILRB1 (leukocyte immunoglobulin like receptor B1)
- NPM1 (nucleophosmin 1)
- GRB2 (growth factor receptor bound protein 2)
- FN1 (fibronectin 1)
- BAG3 (BAG cochaperone 3)
- CD8A (CD8 subunit alpha)
- SUMO2 (small ubiquitin like modifier 2)
- EZR (ezrin)
- SRPK2 (SRSF protein kinase 2)
- ATM (ATM serine/threonine kinase)
- SRC (SRC proto-oncogene, non-receptor tyrosine kinase)
- UBC (ubiquitin C)
- STAT1 (signal transducer and activator of transcription 1)
